Organism: Caenorhabditis elegans
Source: WormBase anatomy annotations
Further genes annotated only to more specific terms: 396

Genes expressed here: enriched, WBPaper00061651 (65):
ags-3, C08F1.8, C50D2.6, cab-1, cal-1, ceh-27, ctdh-1, egl-21, F07H5.4, F22B5.4, F32B5.2, F40A3.6, F43C9.2, F46G11.4, F47F2.1, F53F8.6, F54G2.1, glb-20, gopc-1, gpa-14, hot-9, K02F2.5, lag-1, lgc-57, lrp-2,
M01H9.3, M03C11.1, M7.12, nhr-236, nlp-47, nlp-50, nlp-51, nlp-68, nlp-7, nlp-80, npr-27, npr-28, nrsn-1, nssp-13, nssp-18, nssp-39, nssp-47, oac-13, pck-2, pgal-1, pghm-1, pnc-2, ptr-5, R10H10.4, rgs-2,
sbt-1, sdhd-1, srsy-2, srv-32, str-1, T25B2.2, tkr-3, unc-108, unc-86, W05E10.2, Y106G6G.2, Y41E3.7, Y44A6D.7, ZC449.4, ZK742.6

Structure: RIP
Neuron class of two interneurons mediate the only direct interconnections between the pharyngeal and the central nervous systems.
Identifier: WBbt:0006838
Parent terms: is a interneuron; is a nerve ring neuron
Child terms with annotated genes: RIPR (26); RIPL (404)
